Organism: Macaca mulatta
Source: Gene Ontology annotations
Aspect: biological process
Evidence codes: IBA biological aspect of ancestor; IEA electronic annotation

Genes annotated directly (6):
- CYP11A1 (cytochrome P450 family 11 subfamily A member 1): involved in, IBA
- CYP11B1 (cytochrome P450 family 11 subfamily B member 1): involved in, IBA
- CYP11B2 (cytochrome P450 family 11 subfamily B member 2): involved in, IBA
- GPER1 (G protein-coupled estrogen receptor 1): involved in, IEA
- SRC (SRC proto-oncogene, non-receptor tyrosine kinase): involved in, IEA
- ZFP36L1 (ZFP36 ring finger protein like 1): involved in, IEA

Further genes annotated to more specific terms (151):
IGF1, MAPKAP1, PRKACA, PRKCD, PKLR, C2CD5, ADCY6, SOCS7, GHV, PRKAR1B, STAT6, APC, CSH2, INPP5K, PDK2, SLC39A14, CRHBP, ADCY7, LHCGR, RB1, RAB31, IRS1, ZDHHC7, TYK2, MTCL2,
CAPN10, PCK1, AKT1, EDNRA, AGTR2, A0A5F8AE49, RELA, MAPK3, INHBB, PCK2, AKT2, HDAC9, GNRHR, INSRR, LPIN2, AGT, IGF2, NR4A2, GRB14, DENND4C, INSR, AGTR1, CA2, CRHR1, A1BG,
ENPP1, GCG, MAPK1, PRKCI, INSIG2, ADIPOQ, ADCY5, FER, RAF1, STXBP4, TRIB3, GSK3B, MTOR, GLP2R, CRHR2, SHC1, IRS2, ADCY2, CSH4, PLA2G2A, SOS2, LOC710798, NFKB1, AGTRAP, PRKDC,
USF1, CAMK2A, PPARG, APPL1, JAK1, INS, NDEL1, GNRHR2, PRKAR1A, CSH3, LOC114669853, GOT1, GRB2, JAK3, ACTN2, JAK2, PIK3R1, RARRES2, BCAR3, GPLD1, TBC1D4, NR4A1, PDK4, ADCY4, STAT5B,
PDPK1, SLC27A1, SYAP1, SLC27A4, OTOP1, LOC718474, DNAI1, GRB10, FOXO1, PARP1, AKT3, GLP1R, FOXO4, PCSK9, SLC30A10, RHOQ, SLC2A4, FOXC2, PIK3R3, BGLAP, SOCS2, AHCYL1, GPR173, SOS1, GH1,
POU4F2, NR4A3, GHR, A0A1D5R147, STAT3, STAT5A, KAT2B, PIK3R2, PRKCZ, LPIN1, PIK3CA, CPEB2, GCGR, IRS4, INSIG1, EPRS1, CAV2, ACE, IGF1R, EDN1, ADCY1, LPIN3, F7B371, TSHR, MAS1,
HRAS

GO term: cellular response to peptide hormone stimulus
Any process that results in a change in state or activity of a cell (in terms of movement, secretion, enzyme production, gene expression, etc.) as a result of a peptide hormone stimulus. A peptide hormone is any of a class of peptides that are secreted into the blood stream and have endocrine functions in living animals.
Identifier: GO:0071375
Synonyms: cellular response to polypeptide hormone stimulus
Parent terms: is a cellular response to hormone stimulus; is a response to peptide hormone; is a cellular response to nitrogen compound; is a cellular response to oxygen-containing compound
Child terms with annotated genes: cellular response to insulin stimulus (93); cellular response to luteinizing hormone stimulus (3); cellular response to corticotropin-releasing hormone stimulus (5); cellular response to glucagon stimulus (13); cellular response to growth hormone stimulus (20); cellular response to gonadotropin-releasing hormone (4); cellular response to angiotensin (16); cellular response to thyrotropin-releasing hormone (1); cellular response to insulin-like growth factor stimulus (1)
